hereditary spastic paraplegia 30
Xenopus laevis, Alliance of Genome Resources disease annotations

A hereditary spastic paraplegia that has material basis in mutation in the KIF1A gene on chromosome 2q37.

Identifier: DOID:0110781
Synonyms: autosomal spastic paraplegia type 30; SPG30
Parent terms: is a autosomal genetic disease; is a hereditary spastic paraplegia
Child terms with annotated genes: hereditary spastic paraplegia 30B (2); hereditary spastic paraplegia 30A (2)
Evidence codes: IEA electronic annotation

Associated genes (2):
- kif1a.L (kinesin family member 1A L homeolog): implicated via orthology, IEA based on KIF1A (Hsa)
- kif1a.S (kinesin family member 1A S homeolog): implicated via orthology, IEA based on KIF1A (Hsa)
